# positive regulation of cytokine production (GO:0001819)

Organism: Danio rerio
Source: FishEnrichr library GO Biological Process 2018
Set type: genes annotated to a Gene Ontology biological process

Genes (9):
adcyap1a adcyap1b mt2 scamp5a sting1 tlr8a tlr9 zbtb16a zbtb16b
